Compound: ATACIGUAT
Species: Homo sapiens
Database: Probes & Drugs

Targets (5):
- GUCY1A1 (guanylate cyclase 1 soluble subunit alpha 1): activator; drug target
- GUCY1A2 (guanylate cyclase 1 soluble subunit alpha 2): activator; drug target
- GUCY1B1 (guanylate cyclase 1 soluble subunit beta 1): activator; drug target
- GUCY1B2 (guanylate cyclase 1 soluble subunit beta 2 (pseudogene)): activator; drug target
- NPR1 (natriuretic peptide receptor 1): activator
